# Treacher Collins syndrome 1

Organism: Homo sapiens
Source: Rat Genome Database disease ontology annotations
Evidence codes: IAGP association of genotype and phenotype

A Treacher Collins syndrome that has material basis in heterozygous mutation in the 'treacle' gene (TCOF1) on chromosome 5q32.

Genes annotated directly (2):
- TCOF1 (treacle ribosome biogenesis factor 1): IAGP from ClinVar; IAGP from OMIM; IAGP from ClinVar PMID:10982400; 19 more
- TGM1 (transglutaminase 1): IAGP from ClinVar PMID:16968736

Identifier: DOID:0080789
Synonyms: TCOF1-RELATED CONDITION; TCOF1-RELATED DISORDERS; TCS1
Parent terms: is a Treacher Collins syndrome
